congenital disorder of glycosylation
Homo sapiens, Harmonizome dataset DISEASES Curated Gene-Disease Association Evidence Scores

A carbohydrate metabolic disorder that involves deficient or defective glycosylation of a variety of tissue proteins and/or lipids. (Human Disease Ontology, DOID_5212)

Set type: disease
Association: gene-disease associations by integrating evidence from manual literature curation
Measurement: association by literature curation

Genes (37):
ALG1 ALG11 ALG12 ALG13 ALG2 ALG3 ALG6 ALG8 ALG9 B3GLCT B4GALT1 COG1 COG4 COG5 COG6 COG7 DDOST DOLK DPAGT1 DPM1 DPM2 DPM3 MGAT2 MPDU1 MPI
NGLY1 NUS1 PGM1 PMM2 RFT1 SLC35A1 SLC35A2 SLC35C1 SRD5A3 STT3A STT3B TMEM165
